Organism: Xenopus tropicalis
Source: Gene Ontology annotations
Aspect: molecular function
Further genes annotated only to more specific terms: 389
Evidence codes: IBA biological aspect of ancestor; IEA electronic annotation; ISS sequence or structural similarity

Genes annotated directly (8):
- tbc1d31 (TBC1 domain family member 31): enables, ISS; IEA
- ecpas: enables, IEA; IBA
- lamtor4: contributes to, ISS
- lamtor1: contributes to, ISS; IBA
- akap9 (A-kinase anchoring protein 9): enables, IEA; IBA
- lamtor5: contributes to, ISS
- lamtor2: contributes to, ISS | enables, IEA
- lamtor3l: contributes to, ISS; IBA

Genes annotated directly: enables, IEA (10):
nherf1, mtmr3, rragd, nherf2, tradd, rragc, stra6, sav1, pcnt, mtmr4

Genes annotated directly: enables, IBA (47):
- septin5.2 (septin 5 gene 2)
- XB5932841 (provisional ortholog of caveolin 2)
- pcm1 (pericentriolar material 1)
- cav3.2 (caveolin 3, gene 2)
- septin7 (septin 7)
- pde4dip (phosphodiesterase 4D interacting protein)
- rb1cc1 (RB1 inducible coiled-coil 1)
- fis1 (fission, mitochondrial 1)
- wwc3 (WWC family member 3)
- dlgap1 (discs, large homolog-associated protein 1)
- traf3ip3 (TRAF3 interacting protein 3)
- txnip (thioredoxin interacting protein)
- septin3 (septin 3)
- septin6 (septin 6)
- septin4 (septin 4)
- dlgap4 (discs, large homolog-associated protein 4)
- apbb2 (amyloid beta precursor protein binding family B member 2)
- sgta (small glutamine rich tetratricopeptide repeat co-chaperone alpha)
- cacybp (calcyclin binding protein)
- rev1 (REV1, DNA directed polymerase)
- arpc2 (actin related protein 2/3 complex subunit 2)
- septin8 (septin 8)
- septin9 (septin 9)
- arrb1 (arrestin beta 1)
- cav3 (caveolin 3, gene 1)
- arrdc2 (arrestin domain containing 2)
- fads2 (fatty acid desaturase 2)
- axin2 (axin 2)
- apbb3 (amyloid beta (A4) precursor protein-binding, family B, member 3)
- LOC100488374 (uncharacterized LOC100488374)
- anapc1 (anaphase promoting complex subunit 1)
- septin12 (septin 12)
- cav1 (caveolin 1)
- septin5 (septin 5)
- apbb1 (amyloid beta (A4) precursor protein-binding, family B, member 1 (Fe65))
- cav2 (caveolin 2)
- dlgap3 (discs, large homolog-associated protein 3)
- septin11 (septin 11)
- septin10 (septin 10)
- ecsit (ECSIT signalling integrator)
- paxx (PAXX, non-homologous end joining factor)
- cnot1 (CCR4-NOT transcription complex subunit 1)
- dlgap2 (discs, large homolog-associated protein 2)
- arrdc3 (arrestin domain containing 3)
- septin2 (septin 2)
- nelfa (negative elongation factor complex member A)
- LOC116406464

GO term: molecular adaptor activity
The binding activity of a molecule that brings together two or more molecules through a selective, non-covalent, often stoichiometric interaction, permitting those molecules to function in a coordinated way.
Identifier: GO:0060090
Synonyms: binding, bridging
Parent terms: is a molecular_function
Child terms with annotated genes: protein-macromolecule adaptor activity (393); membrane-membrane adaptor activity (1)
